# modiolus

Organism: Mus musculus
Source: Alliance of Genome Resources curated wild-type expression
Aspect: anatomical structure

Genes expressed here (26):
- Adgra3 (adhesion G protein-coupled receptor A3): (TS28, knock-in reporter) PMID:34395423; (TS27, RNA in situ) PMID:34395423; 1 more
- Ascl1 (achaete-scute family bHLH transcription factor 1): (TS28, RT-PCR) PMID:32246510
- Bglap (bone gamma carboxyglutamate protein): (TS28, RNA in situ) PMID:23233153
- Ca3 (carbonic anhydrase 3): (TS28, RNA in situ) PMID:23233153
- Ca8 (carbonic anhydrase 8): (TS28, RNA in situ) PMID:23233153
- Ccdc50 (coiled-coil domain containing 50): (TS27, western) PMID:17503326
- Clrn1 (clarin 1): (TS27, immunohistochemistry) PMID:19539019
- Dio2 (deiodinase, iodothyronine, type II): (TS27, RNA in situ) PMID:19095741; (TS27, RNA in situ) PMID:21878515; 2 more
- Dner (delta/notch-like EGF repeat containing): (TS27, RT-PCR) PMID:29207144; (TS27, western) PMID:29207144
- Fgf1 (fibroblast growth factor 1): (TS27, RT-PCR) PMID:11335076
- Fgf2 (fibroblast growth factor 2): (TS27, RT-PCR) PMID:11335076
- Fgf3 (fibroblast growth factor 3): (TS27, RT-PCR) PMID:11335076
- Fgf7 (fibroblast growth factor 7): (TS27, RT-PCR) PMID:11335076
- Fgf8 (fibroblast growth factor 8): (TS27, RT-PCR) PMID:11335076
- Fgfr1 (fibroblast growth factor receptor 1): (TS27, RT-PCR) PMID:11335076
- Fgfr2 (fibroblast growth factor receptor 2): (TS27, RT-PCR) PMID:11335076
- Fgfr3 (fibroblast growth factor receptor 3): (TS27, RT-PCR) PMID:11335076
- Fgfr4 (fibroblast growth factor receptor 4): (TS27, RT-PCR) PMID:11335076
- Hmga2 (high mobility group AT-hook 2): (TS28, RT-PCR) PMID:32246510
- Lin28a (lin-28 homolog A): (TS28, RT-PCR) PMID:32246510
- Neurod1 (neurogenic differentiation 1): (TS28, RT-PCR) PMID:32246510
- Neurog1 (neurogenin 1): (TS28, RT-PCR) PMID:32246510
- Panx3 (pannexin 3): (TS28, RNA in situ) PMID:23233153
- Slco1c1 (solute carrier organic anion transporter family, member 1c1): (TS28, RNA in situ) PMID:21878515
- Sox2 (SRY (sex determining region Y)-box 2): (TS28, RT-PCR) PMID:32246510
- Tubb3 (tubulin, beta 3 class III): (TS27, immunohistochemistry) PMID:34395423; (TS28, immunohistochemistry) PMID:25451728; 1 more

Identifier: EMAPA:35575
Parent terms: part of osseus cochlea
